Polyglandular Type III Autoimmune Syndrome
Homo sapiens, DisGeNET, all sources

UMLS: C1535942
Class: Disease or Syndrome

Score 0.3 or more (1):
AIRE

Score below 0.1, mostly text-mined (9):
KLK3, HLA-DQA1, HLA-DRB1, STAT4, CLOCK, SH2B2, PTPN22, FOXP3, IFIH1
